# Isocitric acid

Organism: Homo sapiens
Source: Harmonizome dataset MW Enzyme Metabolite Associations
Set type: metabolite
Association: protein-metabolite associations from low-throughput or high-throughput metabolomics studies
Measurement: association by data aggregation

A tricarboxylic acid that is propan-1-ol with a hydrogen at each of the 3 carbon positions substituted with a carboxy group. (Chemical Entities of Biological Interest Ontology, CHEBI_30887)

Genes (7):
- ACO1 (aconitase 1)
- ACO2 (aconitase 2)
- IDH1 (isocitrate dehydrogenase (NADP(+)) 1)
- IDH2 (isocitrate dehydrogenase (NADP(+)) 2)
- IDH3A (isocitrate dehydrogenase (NAD(+)) 3 catalytic subunit alpha)
- IDH3B (isocitrate dehydrogenase (NAD(+)) 3 non-catalytic subunit beta)
- IDH3G (isocitrate dehydrogenase (NAD(+)) 3 non-catalytic subunit gamma)

Link: https://www.kegg.jp/entry/C00311
